Organism: Mus musculus
Source: miEAA, miRBase Seed family mature

microRNAs (1):
- mmu-miR-6396

microRNA set: GGGCCUU
